Organism: Mus musculus
Source: Gene Ontology annotations
Aspect: biological process
Evidence codes: IBA biological aspect of ancestor; IDA direct assay; IEA electronic annotation; ISO sequence orthology; ISS sequence or structural similarity

Genes annotated directly (2):
- Abhd6 (abhydrolase domain containing 6): involved in, IDA PMID:26491015
- Acp6 (acid phosphatase 6, lysophosphatidic): involved in, ISS; IBA; IEA; ISO

GO term: lysobisphosphatidic acid metabolic process
The chemical reactions and pathways involving a lysobisphosphatidic acid. A lysobisphosphatidic acid is a lysophosphatidic acid having the unusual property of a phosphodiester moiety linked to positions sn-1 and sn1' of glycerol; and two additional fatty acids esterified to the glycerol head group.
Identifier: GO:2001311
Synonyms: bis(monoacylglycerol) hydrogen phosphate (BMP) metabolic process; bis(monoacylglycerol) hydrogen phosphate (BMP) metabolism; bis(monoacylglycerol) hydrogen phosphate metabolic process; bis(monoacylglycerol) hydrogen phosphate metabolism; LBPA metabolic process; LBPA metabolism
Parent terms: is a glycerophospholipid metabolic process; is a alditol phosphate metabolic process
